# lung epithelium development

Organism: Homo sapiens
Source: Gene Ontology annotations
Aspect: biological process
Evidence codes: IDA direct assay; IEA electronic annotation; IEP expression pattern; ISS sequence or structural similarity; NAS non-traceable author statement

The biological process whose specific outcome is the progression of the lung epithelium from an initial condition to its mature state. This process begins with the formation of lung epithelium and ends with the mature structure. The lung epithelium is the specialized epithelium that lines the inside of the lung.

Genes annotated directly (6):
- ERRFI1 (ERBB receptor feedback inhibitor 1): involved in, ISS; IEA
- FGF10 (fibroblast growth factor 10): acts upstream of or within, IDA PMID:9740653
- FOXJ1 (forkhead box J1): involved in, NAS PMID:9096351; IEP PMID:9530170
- PKD1 (polycystin 1, transient receptor potential channel interacting): involved in, IEP PMID:11891195
- RCN3 (reticulocalbin 3): involved in, ISS; IEA
- WNT7B (Wnt family member 7B): involved in, ISS

Further genes annotated to more specific terms (7):
- ASCL1 (achaete-scute family bHLH transcription factor 1)
- BMP4 (bone morphogenetic protein 4)
- GRHL2 (grainyhead like transcription factor 2)
- LTA4H (leukotriene A4 hydrolase)
- NFIB (nuclear factor I B)
- STRA6 (signaling receptor and transporter of retinol STRA6)
- WFDC2 (WAP four-disulfide core domain 2)

Identifier: GO:0060428
Synonyms: pulmonary epithelium development
Parent terms: is a epithelium development; part of lung development
Child terms with annotated genes: lung epithelial cell differentiation (5); epithelial cell proliferation involved in lung morphogenesis (1); alveolar primary septum development (1)
